pterygium
Danio rerio, Alliance of Genome Resources disease annotations

A corneal disease that is characterized by a triangular tissue growth located in cornea of the eye that is the result of collagen degeneration and fibrovascular proliferation.

Identifier: DOID:0002116
Synonyms: pterygiums; surfer's eye
Parent terms: is a corneal disease
Evidence codes: IEA electronic annotation

Associated genes (16):
- cat (catalase): marker via orthology, IEA based on CAT (Hsa)
- elna (elastin a): marker via orthology, IEA based on ELN (Hsa)
- elnb (elastin b): marker via orthology, IEA based on ELN (Hsa)
- fgf2 (fibroblast growth factor 2): marker via orthology, IEA based on FGF2 (Hsa)
- gstm.1 (glutathione S-transferase mu, tandem duplicate 1): implicated via orthology, IEA based on GSTM1 (Hsa)
- gstm.2 (glutathione S-transferase mu tandem duplicate 2): implicated via orthology, IEA based on GSTM1 (Hsa)
- kdr (kinase insert domain receptor (a type III receptor tyrosine kinase)): marker via orthology, IEA based on KDR (Hsa)
- mmp2 (matrix metallopeptidase 2): implicated via orthology, IEA based on MMP2 (Hsa)
- mmp9 (matrix metallopeptidase 9): marker via orthology, IEA based on MMP9 (Hsa)
- ogg1 (8-oxoguanine DNA glycosylase): implicated via orthology, IEA based on OGG1 (Hsa)
- pecam1a (platelet and endothelial cell adhesion molecule 1a): marker via orthology, IEA based on PECAM1 (Hsa)
- pecam1b (platelet and endothelial cell adhesion molecule 1b): marker via orthology, IEA based on PECAM1 (Hsa)
- tp53 (tumor protein p53): marker via orthology, IEA based on TP53 (Hsa)
- vegfaa (vascular endothelial growth factor Aa): marker via orthology, IEA based on VEGFA (Hsa)
- vegfab (vascular endothelial growth factor Ab): marker via orthology, IEA based on VEGFA (Hsa)
- vegfc (vascular endothelial growth factor c): marker via orthology, IEA based on VEGFC (Hsa)
